microRNA set: structural constituent of nuclear pore (GO:0017056)
Species: Homo sapiens
Database: miEAA, GO Annotations indirect mature

microRNAs (533):
hsa-let-7a-5p, hsa-let-7b-5p, hsa-let-7c-3p, hsa-let-7c-5p, hsa-let-7d-5p, hsa-let-7e-5p, hsa-let-7f-5p, hsa-let-7g-5p, hsa-let-7i-5p, hsa-miR-1-3p, hsa-miR-100-3p, hsa-miR-106b-3p, hsa-miR-106b-5p, hsa-miR-10a-5p, hsa-miR-1180-3p, hsa-miR-1183, hsa-miR-1184, hsa-miR-1199-5p, hsa-miR-1203, hsa-miR-1205, hsa-miR-1224-5p, hsa-miR-1226-3p, hsa-miR-1227-3p, hsa-miR-122b-3p, hsa-miR-122b-5p,
hsa-miR-1236-3p, hsa-miR-1244, hsa-miR-1255a, hsa-miR-1255b-2-3p, hsa-miR-1255b-5p, hsa-miR-125a-3p, hsa-miR-125b-5p, hsa-miR-1260a, hsa-miR-1260b, hsa-miR-1267, hsa-miR-1273h-5p, hsa-miR-1279, hsa-miR-128-3p, hsa-miR-1285-3p, hsa-miR-1289, hsa-miR-129-1-3p, hsa-miR-129-2-3p, hsa-miR-129-5p, hsa-miR-1293, hsa-miR-1294, hsa-miR-1298-3p, hsa-miR-1301-3p, hsa-miR-1303, hsa-miR-1304-3p, hsa-miR-130a-5p,
hsa-miR-133b, hsa-miR-134-3p, hsa-miR-140-3p, hsa-miR-1468-3p, hsa-miR-149-3p, hsa-miR-149-5p, hsa-miR-153-5p, hsa-miR-155-5p, hsa-miR-1587, hsa-miR-15a-5p, hsa-miR-15b-5p, hsa-miR-16-5p, hsa-miR-17-3p, hsa-miR-17-5p, hsa-miR-181a-5p, hsa-miR-181b-5p, hsa-miR-1827, hsa-miR-184, hsa-miR-186-5p, hsa-miR-188-3p, hsa-miR-18a-3p, hsa-miR-18b-3p, hsa-miR-1909-3p, hsa-miR-1910-3p, hsa-miR-1913,
hsa-miR-1914-3p, hsa-miR-1914-5p, hsa-miR-193b-3p, hsa-miR-193b-5p, hsa-miR-195-5p, hsa-miR-196a-5p, hsa-miR-196b-5p, hsa-miR-19a-3p, hsa-miR-19b-3p, hsa-miR-203a-5p, hsa-miR-203b-3p, hsa-miR-204-3p, hsa-miR-205-3p, hsa-miR-20a-5p, hsa-miR-20b-5p, hsa-miR-21-3p, hsa-miR-2110, hsa-miR-2113, hsa-miR-215-3p, hsa-miR-216a-3p, hsa-miR-216b-5p, hsa-miR-218-5p, hsa-miR-219b-3p, hsa-miR-22-3p, hsa-miR-221-3p,
hsa-miR-222-3p, hsa-miR-224-5p, hsa-miR-2355-5p, hsa-miR-2392, hsa-miR-23a-3p, hsa-miR-23a-5p, hsa-miR-23b-3p, hsa-miR-23b-5p, hsa-miR-23c, hsa-miR-24-3p, hsa-miR-2467-3p, hsa-miR-2681-3p, hsa-miR-2682-3p, hsa-miR-26a-5p, hsa-miR-26b-5p, hsa-miR-27a-3p, hsa-miR-27b-3p, hsa-miR-298, hsa-miR-29a-5p, hsa-miR-29b-2-5p, hsa-miR-302c-3p, hsa-miR-302f, hsa-miR-30a-3p, hsa-miR-30b-3p, hsa-miR-30c-1-3p,
hsa-miR-30c-2-3p, hsa-miR-30c-5p, hsa-miR-30d-3p, hsa-miR-30e-3p, hsa-miR-31-5p, hsa-miR-3120-3p, hsa-miR-3120-5p, hsa-miR-3122, hsa-miR-3125, hsa-miR-3126-3p, hsa-miR-3148, hsa-miR-3149, hsa-miR-3154, hsa-miR-3156-3p, hsa-miR-3158-5p, hsa-miR-3163, hsa-miR-3170, hsa-miR-3177-5p, hsa-miR-3187-3p, hsa-miR-3187-5p, hsa-miR-3190-5p, hsa-miR-3192-5p, hsa-miR-3198, hsa-miR-3202, hsa-miR-320a-3p,
hsa-miR-323a-3p, hsa-miR-323a-5p, hsa-miR-324-3p, hsa-miR-324-5p, hsa-miR-326, hsa-miR-328-3p, hsa-miR-329-3p, hsa-miR-330-3p, hsa-miR-330-5p, hsa-miR-331-3p, hsa-miR-33a-3p, hsa-miR-340-3p, hsa-miR-340-5p, hsa-miR-34a-5p, hsa-miR-3614-5p, hsa-miR-362-3p, hsa-miR-3620-5p, hsa-miR-363-5p, hsa-miR-3650, hsa-miR-3651, hsa-miR-3658, hsa-miR-3663-3p, hsa-miR-3663-5p, hsa-miR-367-5p, hsa-miR-3672,
hsa-miR-3678-3p, hsa-miR-3680-5p, hsa-miR-3681-3p, hsa-miR-3684, hsa-miR-3689a-3p, hsa-miR-3689b-3p, hsa-miR-3689c, hsa-miR-3689d, hsa-miR-369-3p, hsa-miR-370-5p, hsa-miR-3714, hsa-miR-373-3p, hsa-miR-374a-5p, hsa-miR-374b-5p, hsa-miR-375-3p, hsa-miR-376a-2-5p, hsa-miR-377-5p, hsa-miR-378a-5p, hsa-miR-378g, hsa-miR-3913-5p, hsa-miR-3916, hsa-miR-3919, hsa-miR-3922-5p, hsa-miR-3925-3p, hsa-miR-3925-5p,
hsa-miR-3926, hsa-miR-3929, hsa-miR-3934-3p, hsa-miR-3934-5p, hsa-miR-3940-5p, hsa-miR-3941, hsa-miR-3942-3p, hsa-miR-3973, hsa-miR-421, hsa-miR-423-3p, hsa-miR-424-5p, hsa-miR-4252, hsa-miR-4257, hsa-miR-4261, hsa-miR-4266, hsa-miR-4267, hsa-miR-4270, hsa-miR-4271, hsa-miR-4273, hsa-miR-4274, hsa-miR-4282, hsa-miR-4294, hsa-miR-4300, hsa-miR-4307, hsa-miR-4309,
hsa-miR-4312, hsa-miR-4314, hsa-miR-4316, hsa-miR-4324, hsa-miR-4328, hsa-miR-4423-5p, hsa-miR-4435, hsa-miR-4436b-3p, hsa-miR-4438, hsa-miR-4441, hsa-miR-4455, hsa-miR-4458, hsa-miR-4473, hsa-miR-4475, hsa-miR-4477a, hsa-miR-4478, hsa-miR-4480, hsa-miR-4483, hsa-miR-4485-5p, hsa-miR-4486, hsa-miR-4492, hsa-miR-4496, hsa-miR-4498, hsa-miR-4500, hsa-miR-4507,
hsa-miR-450a-1-3p, hsa-miR-451b, hsa-miR-452-3p, hsa-miR-4524a-3p, hsa-miR-4524b-3p, hsa-miR-4529-5p, hsa-miR-4533, hsa-miR-4536-5p, hsa-miR-4537, hsa-miR-455-3p, hsa-miR-455-5p, hsa-miR-4632-5p, hsa-miR-4638-5p, hsa-miR-4639-3p, hsa-miR-4646-5p, hsa-miR-4649-3p, hsa-miR-4652-3p, hsa-miR-4656, hsa-miR-4671-3p, hsa-miR-4675, hsa-miR-4677-3p, hsa-miR-4677-5p, hsa-miR-4684-5p, hsa-miR-4687-5p, hsa-miR-4695-5p,
hsa-miR-4696, hsa-miR-4699-3p, hsa-miR-4701-5p, hsa-miR-4707-3p, hsa-miR-4712-5p, hsa-miR-4715-3p, hsa-miR-4717-3p, hsa-miR-4722-3p, hsa-miR-4722-5p, hsa-miR-4725-3p, hsa-miR-4726-3p, hsa-miR-4728-5p, hsa-miR-4738-3p, hsa-miR-4741, hsa-miR-4752, hsa-miR-4755-3p, hsa-miR-4756-3p, hsa-miR-4760-3p, hsa-miR-4762-5p, hsa-miR-4763-5p, hsa-miR-4768-3p, hsa-miR-4769-3p, hsa-miR-4772-3p, hsa-miR-4775, hsa-miR-4779,
hsa-miR-4786-5p, hsa-miR-4793-3p, hsa-miR-4795-5p, hsa-miR-4797-5p, hsa-miR-484, hsa-miR-485-5p, hsa-miR-490-3p, hsa-miR-495-3p, hsa-miR-497-5p, hsa-miR-499a-3p, hsa-miR-499b-3p, hsa-miR-5001-5p, hsa-miR-5006-5p, hsa-miR-5007-3p, hsa-miR-5007-5p, hsa-miR-5009-5p, hsa-miR-5010-3p, hsa-miR-505-5p, hsa-miR-508-5p, hsa-miR-5089-3p, hsa-miR-512-3p, hsa-miR-514a-5p, hsa-miR-515-5p, hsa-miR-516b-5p, hsa-miR-5186,
hsa-miR-5189-5p, hsa-miR-518a-5p, hsa-miR-5194, hsa-miR-519d-3p, hsa-miR-519d-5p, hsa-miR-519e-5p, hsa-miR-520f-3p, hsa-miR-520f-5p, hsa-miR-527, hsa-miR-548ag, hsa-miR-548ai, hsa-miR-548aj-5p, hsa-miR-548av-3p, hsa-miR-548aw, hsa-miR-548ba, hsa-miR-548c-3p, hsa-miR-548f-5p, hsa-miR-548g-3p, hsa-miR-548g-5p, hsa-miR-548s, hsa-miR-548x-5p, hsa-miR-552-3p, hsa-miR-5584-5p, hsa-miR-5591-3p, hsa-miR-5591-5p,
hsa-miR-561-3p, hsa-miR-5680, hsa-miR-5688, hsa-miR-5691, hsa-miR-5692a, hsa-miR-5692b, hsa-miR-5692c, hsa-miR-5695, hsa-miR-5696, hsa-miR-5699-5p, hsa-miR-570-5p, hsa-miR-5701, hsa-miR-577, hsa-miR-579-3p, hsa-miR-588, hsa-miR-589-5p, hsa-miR-590-3p, hsa-miR-593-3p, hsa-miR-596, hsa-miR-603, hsa-miR-605-3p, hsa-miR-6077, hsa-miR-6081, hsa-miR-6086, hsa-miR-6090,
hsa-miR-612, hsa-miR-6125, hsa-miR-6131, hsa-miR-6132, hsa-miR-6134, hsa-miR-615-3p, hsa-miR-618, hsa-miR-619-3p, hsa-miR-619-5p, hsa-miR-624-3p, hsa-miR-624-5p, hsa-miR-635, hsa-miR-638, hsa-miR-644a, hsa-miR-646, hsa-miR-649, hsa-miR-6499-3p, hsa-miR-6500-3p, hsa-miR-6501-5p, hsa-miR-6506-5p, hsa-miR-6507-5p, hsa-miR-6508-5p, hsa-miR-651-3p, hsa-miR-651-5p, hsa-miR-6511a-5p,
hsa-miR-6511b-5p, hsa-miR-6513-5p, hsa-miR-6514-3p, hsa-miR-6515-3p, hsa-miR-6516-5p, hsa-miR-652-3p, hsa-miR-663b, hsa-miR-664a-3p, hsa-miR-664b-3p, hsa-miR-665, hsa-miR-668-3p, hsa-miR-6721-5p, hsa-miR-6722-3p, hsa-miR-6726-5p, hsa-miR-6727-3p, hsa-miR-6735-5p, hsa-miR-6738-5p, hsa-miR-6739-3p, hsa-miR-6741-3p, hsa-miR-6745, hsa-miR-6747-3p, hsa-miR-6747-5p, hsa-miR-6748-5p, hsa-miR-6750-3p, hsa-miR-6750-5p,
hsa-miR-6751-3p, hsa-miR-6754-5p, hsa-miR-6756-5p, hsa-miR-6762-5p, hsa-miR-6766-5p, hsa-miR-6767-3p, hsa-miR-6769a-5p, hsa-miR-6769b-5p, hsa-miR-6771-3p, hsa-miR-6773-3p, hsa-miR-6774-5p, hsa-miR-6779-3p, hsa-miR-6779-5p, hsa-miR-6780a-5p, hsa-miR-6780b-5p, hsa-miR-6781-3p, hsa-miR-6782-5p, hsa-miR-6785-5p, hsa-miR-6788-5p, hsa-miR-6790-3p, hsa-miR-6799-5p, hsa-miR-6800-5p, hsa-miR-6805-3p, hsa-miR-6807-5p, hsa-miR-6808-5p,
hsa-miR-6811-3p, hsa-miR-6811-5p, hsa-miR-6812-3p, hsa-miR-6817-3p, hsa-miR-6817-5p, hsa-miR-6821-3p, hsa-miR-6822-5p, hsa-miR-6827-3p, hsa-miR-6827-5p, hsa-miR-6829-5p, hsa-miR-6833-5p, hsa-miR-6836-5p, hsa-miR-6838-5p, hsa-miR-6839-3p, hsa-miR-6840-3p, hsa-miR-6843-3p, hsa-miR-6845-5p, hsa-miR-6847-3p, hsa-miR-6847-5p, hsa-miR-6848-3p, hsa-miR-6849-3p, hsa-miR-6851-5p, hsa-miR-6855-5p, hsa-miR-6859-5p, hsa-miR-6860,
hsa-miR-6864-3p, hsa-miR-6868-3p, hsa-miR-6872-3p, hsa-miR-6873-3p, hsa-miR-6879-5p, hsa-miR-6880-5p, hsa-miR-6883-5p, hsa-miR-6884-5p, hsa-miR-6888-3p, hsa-miR-6888-5p, hsa-miR-6889-3p, hsa-miR-6890-3p, hsa-miR-6893-5p, hsa-miR-6894-3p, hsa-miR-7-5p, hsa-miR-7106-5p, hsa-miR-7108-5p, hsa-miR-7110-3p, hsa-miR-7114-5p, hsa-miR-7151-3p, hsa-miR-7155-5p, hsa-miR-7156-5p, hsa-miR-7160-5p, hsa-miR-744-3p, hsa-miR-744-5p,
hsa-miR-7515, hsa-miR-762, hsa-miR-764, hsa-miR-766-3p, hsa-miR-767-3p, hsa-miR-769-3p, hsa-miR-769-5p, hsa-miR-770-5p, hsa-miR-7703, hsa-miR-7843-5p, hsa-miR-7847-3p, hsa-miR-7854-3p, hsa-miR-7977, hsa-miR-8055, hsa-miR-8067, hsa-miR-8081, hsa-miR-8485, hsa-miR-874-5p, hsa-miR-877-3p, hsa-miR-887-5p, hsa-miR-890, hsa-miR-9-5p, hsa-miR-920, hsa-miR-92a-3p, hsa-miR-92b-3p,
hsa-miR-93-3p, hsa-miR-93-5p, hsa-miR-940, hsa-miR-944, hsa-miR-95-5p, hsa-miR-9500, hsa-miR-96-3p, hsa-miR-98-5p
